Organism: Homo sapiens
Source: miEAA, Cellular miRNAome Highly expressed mature

microRNAs (10):
hsa-miR-181a-5p, hsa-miR-10b-5p, hsa-miR-26a-5p, hsa-let-7f-5p, hsa-miR-30a-5p, hsa-miR-27a-3p, hsa-miR-143-3p, hsa-miR-21-5p, hsa-miR-22-3p, hsa-let-7a-5p

microRNA set: Highly expressed in Fibroblast endometrial stroma
